FATE1 (Homo sapiens): relations recorded in curated interaction databases

FATE1 interacts with AGTRAP (IntAct/BioGRID) [PMID 25416956, 32296183]; APOL3 (IntAct/BioGRID) [PMID 32296183]; AQP9 (BioGRID) [PMID 25416956]; ASGR2 (IntAct/BioGRID) [PMID 32296183]; ATCAY (BioGRID) [PMID 26871637]; ATP6V1H (IntAct) [PMID 27107014]; BCL2L2 (IntAct/BioGRID) [PMID 25416956, 32296183]; BCL2L2-PABPN1 (IntAct/BioGRID) [PMID 25416956, 32296183]; BIK (IntAct/BioGRID) [PMID 21516116, 25416956, 31515488, 32296183]; BNIP2 (IntAct/BioGRID) [PMID 25416956, 32296183]; BNIP3 (IntAct/BioGRID) [PMID 25416956, 32296183]; BNIP3L (IntAct/BioGRID) [PMID 25416956]; BSND (BioGRID) [PMID 25416956]; BTN2A2 (IntAct/BioGRID) [PMID 25416956]; C1QL4 (IntAct/BioGRID) [PMID 32296183]; CALN1 (IntAct/BioGRID) [PMID 32296183]; CCDC70 (IntAct/BioGRID) [PMID 25416956, 31515488, 32296183]; CD302 (BioGRID) [PMID 25416956]; CD79A (IntAct/BioGRID) [PMID 25416956, 32296183]; CD83 (IntAct/BioGRID) [PMID 32296183]; CDC37 (IntAct/BioGRID) [PMID 32296183]; CERS4 (IntAct/BioGRID) [PMID 32296183]; CREB3L3 (IntAct/BioGRID) [PMID 32296183]; CSF2RA (IntAct/BioGRID) [PMID 25416956]; CTRL (IntAct/BioGRID) [PMID 32296183].
FATE1 interacts with CXCR1 (IntAct/BioGRID) [PMID 32296183]; CXCR3 (IntAct/BioGRID) [PMID 26871637]; DCTN5 (IntAct/BioGRID) [PMID 25416956]; DNAJC30 (IntAct/BioGRID) [PMID 32296183]; EMD (IntAct/BioGRID/HPRD) [PMID 16189514, 25416956, 25910212, 32296183]; FAM177A1 (IntAct/BioGRID) [PMID 32296183]; FAM209A (IntAct/BioGRID) [PMID 32296183]; FRMD8 (IntAct/BioGRID) [PMID 32296183]; GIMAP5 (IntAct/BioGRID) [PMID 32296183]; GINM1 (IntAct/BioGRID) [PMID 32296183]; GOSR2 (IntAct/BioGRID) [PMID 32296183]; GPC6 (HPRD) [PMID 16189514]; GPR25 (IntAct/BioGRID) [PMID 25416956, 32296183]; HSD17B13 (IntAct/BioGRID) [PMID 32296183]; INPP5K (IntAct/BioGRID) [PMID 25416956, 29892012, 32296183]; KASH5 (IntAct/BioGRID) [PMID 25416956, 32296183]; KCNS2 (IntAct/BioGRID) [PMID 25416956, 32296183]; LMNA (BioGRID) [PMID 24623722]; LNPEP (IntAct/BioGRID) [PMID 25416956, 32296183]; LRRC25 (IntAct/BioGRID) [PMID 32296183]; LY75 (IntAct) [PMID 25416956]; MARCHF2 (IntAct/BioGRID) [PMID 25416956, 32296183]; MARCHF3 (IntAct/BioGRID) [PMID 32296183]; MARCHF5 (IntAct/BioGRID) [PMID 25416956, 31515488]; MARVELD2 (IntAct/BioGRID) [PMID 32296183].
FATE1 interacts with MFF (IntAct/BioGRID) [PMID 32296183]; MOSPD3 (IntAct/BioGRID) [PMID 32296183]; MR1 (IntAct/BioGRID) [PMID 25416956, 32296183]; NDUFB11 (IntAct/BioGRID) [PMID 25416956, 32296183]; NRG4 (IntAct/BioGRID) [PMID 21516116, 25416956, 32296183]; NRSN1 (IntAct/BioGRID) [PMID 25416956]; OCLN (BioGRID) [PMID 21516116]; OTOP2 (IntAct/BioGRID) [PMID 32296183]; PIN4 (IntAct/BioGRID) [PMID 25416956]; PKMYT1 (IntAct/BioGRID) [PMID 32296183]; PLP2 (IntAct/BioGRID) [PMID 32296183]; PRRG2 (BioGRID) [PMID 25416956, 32296183]; RBFA (IntAct/BioGRID) [PMID 32296183]; RIC3 (IntAct/BioGRID) [PMID 32296183]; RNF183 (IntAct/BioGRID) [PMID 16189514, 32296183]; RPRM (IntAct/BioGRID) [PMID 25416956, 32296183]; RTP2 (IntAct/BioGRID) [PMID 32296183]; SCAMP5 (IntAct/BioGRID) [PMID 32296183]; SEC22A (IntAct/BioGRID) [PMID 25416956, 32296183]; SEC22C (IntAct/BioGRID) [PMID 25416956, 26871637]; SEC23A (IntAct/BioGRID) [PMID 32296183]; SEC23B (IntAct/BioGRID) [PMID 25416956]; SLC38A1 (IntAct/BioGRID) [PMID 25416956, 32296183]; SLC41A2 (IntAct/BioGRID) [PMID 32296183]; SLC7A1 (IntAct/BioGRID) [PMID 25416956, 32296183].
FATE1 interacts with SLC7A14 (IntAct/BioGRID) [PMID 32296183]; SMIM14 (IntAct/BioGRID) [PMID 21516116, 32296183]; SNAP47 (IntAct/BioGRID) [PMID 25416956]; SSMEM1 (IntAct/BioGRID) [PMID 32296183]; SYNDIG1 (IntAct/BioGRID) [PMID 25416956, 32296183]; SYNE4 (IntAct/BioGRID) [PMID 25416956]; SYNGR1 (IntAct/BioGRID) [PMID 25416956, 25910212, 32296183]; SYNGR2 (IntAct/BioGRID) [PMID 21516116]; SYNPR (IntAct/BioGRID) [PMID 25416956, 29892012]; TBP (IntAct/BioGRID/HPRD) [PMID 16713569]; TIMMDC1 (IntAct/BioGRID) [PMID 25416956, 31515488]; TM4SF4 (IntAct/BioGRID) [PMID 25416956]; TMEM11 (IntAct/BioGRID) [PMID 21516116, 32296183]; TMEM179B (IntAct/BioGRID) [PMID 32296183]; TMEM201 (IntAct/BioGRID) [PMID 32296183]; TMEM74 (IntAct/BioGRID) [PMID 25416956]; TRAF2 (IntAct/BioGRID/HPRD) [PMID 16189514]; TRAF3IP3 (IntAct/BioGRID) [PMID 25416956, 32296183]; UBE2I (BioGRID) [PMID 32296183]; UNC93B1 (IntAct/BioGRID) [PMID 32296183]; USHBP1 (IntAct/BioGRID/HPRD) [PMID 16189514]; USP20 (IntAct/BioGRID) [PMID 25416956, 32296183]; VSIG4 (IntAct/BioGRID) [PMID 32296183]; VSTM1 (IntAct/BioGRID) [PMID 32296183]; YIPF2 (IntAct/BioGRID) [PMID 21516116].
FATE1 interacts with YIPF4 (IntAct/BioGRID) [PMID 25416956, 32296183]; ZCCHC12 (IntAct/BioGRID) [PMID 32296183]; ZFPL1 (IntAct/BioGRID) [PMID 32296183].